Organism: Homo sapiens
Source: miEAA, miRWalk Organs mature

microRNAs (1):
hsa-miR-320a-3p

microRNA set: Reticulocytes
